GO term: sodium channel activity
Species: Aspergillus nidulans FGSC A4
Database: Gene Ontology annotations
Description: Enables the energy-independent facilitated diffusion of a sodium ion through a transmembrane aqueous pore or channel.
Identifier: GO:0005272
Parent terms: is a monoatomic cation channel activity; is a sodium ion transmembrane transporter activity
Aspect: molecular function
Evidence codes: IEA electronic annotation

Genes annotated directly (1):
- yvc1 (protein yvc1): enables, IEA
